Compound: PD230574
Species: Homo sapiens
Database: Probes & Drugs

Targets (4):
- TGR: biochemical pActivity 4.4
- MEN1 (menin 1): biochemical pActivity 5.0
- FFP: biochemical pActivity 4.25
- KMT2A (lysine methyltransferase 2A): biochemical pActivity 5.0
